GeneRIF Biological Term Annotations
Organism: Homo sapiens
Source: Harmonizome
Statements describing functions of genes distilled from biomedical publications

## emlalk
Genes: ALK, EML4

## kinasemb
Genes: CKB, CKM

## timesaving
Genes: COL6A1, MTHFR, NOS3

## cd44egfr
Genes: CD44, EGFR, HMMR, MIR7-1

## ap2epsilon
Genes: COL2A1, ETS1, ITGA10, TFAP2D, TFAP2E

## cep55alix
Genes: CEP55, PDCD6IP

## g0s2
G0/G1 switch 2.  (NCBI Entrez Gene Database, 50486)
Genes: CEBPA, CEBPB, G0S2, PLIN1, PNPLA2

## rs1136410
Genes: MMP2, PARP1, TP53

## hek293e
Genes: HDAC6, TARDBP, TIMP1

## g298a
Genes: NOS3, UCP2

## tgiflx
Genes: TGIF2LX, TGIF2LY

## melanomareactive
Genes: SUPT7L, TRB

## dhhc5
Genes: FLOT2, ZDHHC5, ZDHHC6, ZDHHC8

## specklike
Genes: BAX, CASP1, NLRP10, PML, PYCARD, TP53

## salmonellacontaining
Genes: ARL8B, KIF1A, LAMP1, LAMP2, NSF, VCP

## ceb1
Genes: FEN1, HERC5

## cd4independent
Genes: CD4, CTSB, CXCR4

## mleprae
Genes: IFNB1, IFNG

## ghrelins
Genes: APLN, GHRL, NUCB2

## shortcut
Genes: F2, KLKB1

## diseasecad
Genes: AMPD1, ESR1, PON1

## tryptophanyltrna
Genes: IDO1, IDO2, WARS1

## gymnasts
Genes: ADIPOQ, COL11A1, GHRL

## alf1
Genes: HAND2, TCF12, TCF3, TCF4

## ccbp2
Genes: ACKR1, ACKR4

## ccp2
Genes: C4BPA, C4BPB, CD46

## antimir16
Genes: MIR16-1, MIR16-2

## overfatness
Genes: F2, SERPINE1

## receptorswhich
Genes: HCAR2, ITGA4, ITGA5, ITGAV

## bcrmediated
Genes: CD5, FCRL3, LCK

